# regulation of transcription initiation by RNA polymerase II

Organism: Homo sapiens
Source: Gene Ontology annotations
Aspect: biological process
Evidence codes: ISS sequence or structural similarity; TAS traceable author statement

Any process that modulates the rate, frequency or extent of a process involved in starting transcription from an RNA polymerase II promoter.

Genes annotated directly (3):
- CDK4 (cyclin dependent kinase 4): involved in, TAS
- FOXO1 (forkhead box O1): involved in, ISS
- PPM1D (protein phosphatase, Mg2+/Mn2+ dependent 1D): involved in, TAS

Further genes annotated to more specific terms (76):
- CAND1 (cullin associated and neddylation dissociated 1)
- CREB1 (cAMP responsive element binding protein 1)
- CTNNBIP1 (catenin beta interacting protein 1)
- DHX36 (DEAH-box helicase 36)
- DR1 (down-regulator of transcription 1)
- DRAP1 (DR1 associated protein 1)
- GTF2A1 (general transcription factor IIA subunit 1)
- GTF2A2 (general transcription factor IIA subunit 2)
- HDAC3 (histone deacetylase 3)
- HEY2 (hes related family bHLH transcription factor with YRPW motif 2)
- HMGB1 (high mobility group box 1)
- HNF1A (HNF1 homeobox A)
- HNF1B (HNF1 homeobox B)
- KAT8 (lysine acetyltransferase 8)
- MED1 (mediator complex subunit 1)
- MED10 (mediator complex subunit 10)
- MED11 (mediator complex subunit 11)
- MED12 (mediator complex subunit 12)
- MED13 (mediator complex subunit 13)
- MED14 (mediator complex subunit 14)
- MED15 (mediator complex subunit 15)
- MED16 (mediator complex subunit 16)
- MED17 (mediator complex subunit 17)
- MED18 (mediator complex subunit 18)
- MED19 (mediator complex subunit 19)
- MED20 (mediator complex subunit 20)
- MED21 (mediator complex subunit 21)
- MED22 (mediator complex subunit 22)
- MED23 (mediator complex subunit 23)
- MED24 (mediator complex subunit 24)
- MED25 (mediator complex subunit 25)
- MED26 (mediator complex subunit 26)
- MED27 (mediator complex subunit 27)
- MED28 (mediator complex subunit 28)
- MED29 (mediator complex subunit 29)
- MED30 (mediator complex subunit 30)
- MED31 (mediator complex subunit 31)
- MED4 (mediator complex subunit 4)
- MED6 (mediator complex subunit 6)
- MED7 (mediator complex subunit 7)
- MED8 (mediator complex subunit 8)
- MED9 (mediator complex subunit 9)
- MYC (MYC proto-oncogene, bHLH transcription factor)
- NCOR1 (nuclear receptor corepressor 1)
- NCOR2 (nuclear receptor corepressor 2)
- NFKB1 (nuclear factor kappa B subunit 1)
- NFKBIA (NFKB inhibitor alpha)
- NKX2-5 (NK2 homeobox 5)
- PAXIP1 (PAX interacting protein 1)
- PIAS1 (protein inhibitor of activated STAT 1)
- PSMC6 (proteasome 26S subunit, ATPase 6)
- PWWP2A (PWWP domain containing 2A)
- SIN3A (SIN3 transcription regulator family member A)
- SIN3B (SIN3 transcription regulator family member B)
- SRF (serum response factor)
- SUB1 (SUB1 regulator of transcription)
- SUMO1 (small ubiquitin like modifier 1)
- TAF1 (TATA-box binding protein associated factor 1)
- TAF10 (TATA-box binding protein associated factor 10)
- TAF11 (TATA-box binding protein associated factor 11)
- TAF12 (TATA-box binding protein associated factor 12)
- TAF13 (TATA-box binding protein associated factor 13)
- TAF2 (TATA-box binding protein associated factor 2)
- TAF3 (TATA-box binding protein associated factor 3)
- TAF4 (TATA-box binding protein associated factor 4)
- TAF4B (TATA-box binding protein associated factor 4b)
- TAF5 (TATA-box binding protein associated factor 5)
- TAF6 (TATA-box binding protein associated factor 6)
- TAF7 (TATA-box binding protein associated factor 7)
- TAF8 (TATA-box binding protein associated factor 8)
- TAF9 (TATA-box binding protein associated factor 9)
- TBP (TATA-box binding protein)
- THRA (thyroid hormone receptor alpha)
- TP53 (tumor protein p53)
- ZNF451 (zinc finger protein 451)
- ZNHIT1 (zinc finger HIT-type containing 1)

Identifier: GO:0060260
Synonyms: regulation of transcription initiation from RNA polymerase II promoter
Parent terms: is a regulation of transcription by RNA polymerase II; is a regulation of DNA-templated transcription initiation
Regulates: regulates transcription initiation at RNA polymerase II promoter
Child terms with annotated genes: regulation of transcriptional start site selection at RNA polymerase II promoter (1); regulation of RNA polymerase II transcription preinitiation complex assembly (9); positive regulation of transcription initiation by RNA polymerase II (61); negative regulation of transcription initiation by RNA polymerase II (14)
